GO term: establishment of vesicle localization
Species: Mus musculus
Database: Gene Ontology annotations
Description: The directed movement of a vesicle to a specific location.
Identifier: GO:0051650
Synonyms: establishment of vesicle localisation
Parent terms: is a vesicle localization; is a establishment of localization in cell; is a establishment of organelle localization
Child terms with annotated genes: establishment of secretory granule localization (1); synaptic vesicle transport (50); establishment of pigment granule localization (17); vesicle cytoskeletal trafficking (57); dense core granule transport (9); exosomal secretion (5); dense core granule exocytosis (13); clathrin-dependent extracellular exosome endocytosis (1)
Aspect: biological process
Evidence codes: IEA electronic annotation; IMP mutant phenotype; ISO sequence orthology; ISS sequence or structural similarity

Genes annotated directly (8):
- Rab11a (RAB11A, member RAS oncogene family): involved in, IEA; ISO
- Syt11 (synaptotagmin XI): involved in, IMP PMID:30808661
- Rab7 (RAB7, member RAS oncogene family): acts upstream of or within positive effect, IMP PMID:29712939
- Tesk1 (testis specific protein kinase 1): involved in, ISS; IEA; ISO
- Limk2 (LIM domain kinase 2): involved in, ISS; IEA; ISO
- Myo5a (myosin VA): involved in, IEA
- Tcirg1 (T cell, immune regulator 1, ATPase, H+ transporting, lysosomal V0 protein A3): acts upstream of or within, IMP PMID:29712939
- Ikbkg (inhibitor of kappaB kinase gamma): involved in, IEA; ISO

Further genes annotated to more specific terms (109):
- Bloc1s3 (biogenesis of lysosomal organelles complex-1, subunit 3)
- Tsg101 (tumor susceptibility gene 101)
- Cadps2 (Ca2+-dependent activator protein for secretion 2)
- Ap3s1 (adaptor-related protein complex 3, sigma 1 subunit)
- Bloc1s2 (biogenesis of lysosomal organelles complex-1, subunit 2)
- Kif1a (kinesin family member 1A)
- Arf1 (ARF GTPase 1)
- Fgfr2 (fibroblast growth factor receptor 2)
- Dtnbp1 (dystrobrevin binding protein 1)
- Rims1 (regulating synaptic membrane exocytosis 1)
- Rab1a (RAB1A, member RAS oncogene family)
- Kif5c (kinesin family member 5C)
- Kif13b (kinesin family member 13B)
- Kifc2 (kinesin family member C2)
- Fyco1 (FYVE and coiled-coil domain containing 1)
- Bicdl2 (BICD family like cargo adaptor 2)
- Rab17 (RAB17, member RAS oncogene family)
- Bloc1s1 (biogenesis of lysosomal organelles complex-1, subunit 1)
- Bloc1s4 (biogenesis of lysosomal organelles complex-1, subunit 4, cappuccino)
- Gpr143 (G protein-coupled receptor 143)
- Dctn2 (dynactin 2)
- Rab3a (RAB3A, member RAS oncogene family)
- Unc13d (unc-13 homolog D)
- Synj1 (synaptojanin 1)
- Kif5b (kinesin family member 5B)
- Ap3s2 (adaptor-related protein complex 3, sigma 2 subunit)
- Ap1g1 (adaptor protein complex AP-1, gamma 1 subunit)
- Trak1 (trafficking protein, kinesin binding 1)
- Kif13a (kinesin family member 13A)
- Bicdl1 (BICD family like cargo adaptor 1)
- Tmem230 (transmembrane protein 230)
- Unc13b (unc-13 homolog B)
- Ap3b2 (adaptor-related protein complex 3, beta 2 subunit)
- Snca (synuclein, alpha)
- Myo5c (myosin VC)
- Bloc1s6 (biogenesis of lysosomal organelles complex-1, subunit 6, pallidin)
- Ppfia2 (protein tyrosine phosphatase, receptor type, f polypeptide (PTPRF), interacting protein (liprin), alpha 2)
- Rab3gap1 (RAB3 GTPase activating protein subunit 1)
- Mreg (melanoregulin)
- Kif16b (kinesin family member 16B)
- Kif5a (kinesin family member 5A)
- Dnm2 (dynamin 2)
- Ndel1 (nudE neurodevelopment protein 1 like 1)
- Pafah1b1 (platelet-activating factor acetylhydrolase, isoform 1b, subunit 1)
- Stxbp3 (syntaxin binding protein 3)
- Unc13c (unc-13 homolog C)
- Sybu (syntabulin (syntaxin-interacting))
- Ap1s2 (adaptor-related protein complex 1, sigma 2 subunit)
- Lin7b (lin-7 homolog B, crumbs cell polarity complex component)
- Itga4 (integrin alpha 4)
- Kifc1 (kinesin family member C1)
- Map2k1 (mitogen-activated protein kinase kinase 1)
- Stxbp2 (syntaxin binding protein 2)
- Cdk5 (cyclin dependent kinase 5)
- Unc13a (unc-13 homolog A)
- Lin7a (lin-7 homolog A, crumbs cell polarity complex component)
- Kif28 (kinesin family member 28)
- Dnm1 (dynamin 1)
- Ap3b1 (adaptor-related protein complex 3, beta 1 subunit)
- Dnm3 (dynamin 3)
- Snap25 (synaptosomal-associated protein 25)
- Stxbp1 (syntaxin binding protein 1)
- Tanc2 (tetratricopeptide repeat, ankyrin repeat and coiled-coil containing 2)
- Wasl (WASP like actin nucleation promoting factor)
- Trim46 (tripartite motif-containing 46)
- Kif1b (kinesin family member 1B)
- Ap3d1 (adaptor-related protein complex 3, delta 1 subunit)
- Prkcz (protein kinase C, zeta)
- Shroom2 (shroom family member 2)
- Cops5 (COP9 signalosome subunit 5)
- Psen1 (presenilin 1)
- Spg11 (SPG11, spatacsin vesicle trafficking associated)
- a (nonagouti)
- Dync1i1 (dynein cytoplasmic 1 intermediate chain 1)
- Tor1a (torsin family 1, member A (torsin A))
- Btbd8 (BTB domain containing 8)
- Lin7c (lin-7 homolog C, crumbs cell polarity complex component)
- Pdzd11 (PDZ domain containing 11)
- Rab11b (RAB11B, member RAS oncogene family)
- Hap1 (huntingtin-associated protein 1)
- Dpysl2 (dihydropyrimidinase-like 2)
- Myo1c (myosin IC)
- Vamp7 (vesicle-associated membrane protein 7)
- Nde1 (nudE neurodevelopment protein 1)
- Mylk2 (myosin, light polypeptide kinase 2, skeletal muscle)
- Fnbp1l (formin binding protein 1-like)
- Ccdc186 (coiled-coil domain containing 186)
- Myrip (myosin VIIA and Rab interacting protein)
- Steap3 (STEAP family member 3)
- Cln3 (CLN3 lysosomal/endosomal transmembrane protein, battenin)
- Ctnnb1 (catenin beta 1)
- F8a (factor 8-associated gene A)
- Ap3m2 (adaptor-related protein complex 3, mu 2 subunit)
- Syt4 (synaptotagmin IV)
- Myo7a (myosin VIIA)
- Rasgrp1 (RAS guanyl releasing protein 1)
- Actn4 (actinin alpha 4)
- Syt10 (synaptotagmin X)
- Syt6 (synaptotagmin VI)
- Cadps (Ca2+-dependent secretion activator)
- Nlgn1 (neuroligin 1)
- Rab27a (RAB27A, member RAS oncogene family)
- Htt (huntingtin)
- Snapin (SNAP-associated protein)
- Ap3m1 (adaptor-related protein complex 3, mu 1 subunit)
- Kif1c (kinesin family member 1C)
- Bloc1s5 (biogenesis of lysosomal organelles complex-1, subunit 5, muted)
- Madd (MAP-kinase activating death domain)
- Dctn1 (dynactin 1)
